Compounds and their targets, Probes & Drugs
Organism: Homo sapiens

SEP-0371845: PDE10A (biochemical pActivity 6.52)
WAY-322044: PDE10A (biochemical pActivity 6.7); PDE11A (biochemical pActivity 7.3)
PD232613: PDE10A (biochemical pActivity 6.72)
PD219021: PDE10A (biochemical pActivity 6.96)
PD219026: PDE10A (biochemical pActivity 7.26)
PD004451: PDE10A (biochemical pActivity 7.46)
PD219022: PDE10A (biochemical pActivity 7.82)
PQ 10: PDE10A (biochemical pActivity 8.4); PDE3A (biochemical pActivity 6.68); PDE3B (biochemical pActivity 6.56)
PDE10A-IN-2 (hydrochloride): PDE10A (biochemical pActivity 8.55); CYP3A4 (biochemical pActivity 6.68)
PD128506: PDE10A (biochemical pActivity 8.66)
OMS-824: PDE10A (biochemical pActivity 9.0)
PD004448: PDE10A (biochemical pActivity 9.38; cellular pActivity 8.95)
PD128771: PDE10A (biochemical pActivity 9.64); NR1I2 (biochemical pActivity 4.64); CYP2C9 (biochemical pActivity 4.82)
AMG 579: PDE10A (biochemical pActivity 9.87)
PD218100: PDE10A (cellular pActivity 6.28)
PD004450: PDE10A (cellular pActivity 7.94)
PD128217: PDE10A (cellular pActivity 8.53)
MK-8189: PDE10A (inhibitor; biochemical pActivity 10.54); KCNH2 (biochemical pActivity 4.48); SSTR2 (cellular pActivity 5.55)
PBF-999: PDE10A (inhibitor; biochemical pActivity 8.24; drug target); ADORA2A (antagonist; drug target)
TP-10: PDE10A (inhibitor; biochemical pActivity 9.52; cellular pActivity 8.85)
BALIPODECT: PDE10A (inhibitor; drug target)
compound 19 [PMID: 22142545]: PDE11A (biochemical pActivity 4.84); PDE10A (inhibitor; biochemical pActivity 9.0); PDE5A (biochemical pActivity 4.97)
WAY-273502: PDE11A (biochemical pActivity 5.12); PDE7A (biochemical pActivity 4.67)
PF-06827443: PDE11A (biochemical pActivity 5.3); CHRM1 (cellular pActivity 7.56)
PDE11-IN-1: PDE11A (biochemical pActivity 5.7)
BC11-28: PDE11A (biochemical pActivity 6.96)
BC 11-38: PDE11A (inhibitor; biochemical pActivity 6.5)
PDE12-IN-3: PDE12 (inhibitor; biochemical pActivity 7.72)
PDE12-IN-1: PDE12 (inhibitor; biochemical pActivity 9.1)
Tovinontrine: PDE1A (biochemical pActivity 5.52); PDE9A (inhibitor; biochemical pActivity 8.05; drug target); PDE1B (biochemical pActivity 5.52)
PF 04447943: PDE1A (biochemical pActivity 5.6); PDE9A (biochemical pActivity 7.15)
US10034861, Example 165: PDE1A (biochemical pActivity 7.14); PDE1B (biochemical pActivity 8.23); PDE1C (biochemical pActivity 6.96)
GPD-1116: PDE1A (biochemical pActivity 7.5); PDE1B (biochemical pActivity 6.1)
US10034861, Example 1: PDE1A (biochemical pActivity 7.75); PDE1B (biochemical pActivity 8.8); PDE1C (biochemical pActivity 7.4)
US9073936, 2: PDE1A (biochemical pActivity 9.3; cellular pActivity 8.85); PDE1B (biochemical pActivity 8.4)
Lu AF64196: PDE1A (inhibitor; biochemical pActivity 7.24); PDE1B (inhibitor; biochemical pActivity 7.86); PDE1C (inhibitor; biochemical pActivity 7.33)
US10092575, Example 101: PDE1B (biochemical pActivity 6.26); KCNH2 (biochemical pActivity 7.16)
US10092575, Example 158: PDE1B (biochemical pActivity 7.28); KCNH2 (biochemical pActivity 6.31); PDE10A (biochemical pActivity 5.92)
PF-04471141 Hydrochloride: PDE1B (biochemical pActivity 7.46)
PF4822163: PDE1B (biochemical pActivity 8.35)
